Organism: Arabidopsis thaliana
Source: Gene Ontology annotations
Aspect: molecular function
Evidence codes: IEA electronic annotation

Genes annotated directly: enables, IEA (4):
- GP ALPHA 1 (G protein alpha subunit 1)
- XLG1 (extra-large G-protein 1)
- XLG2 (extra-large GTP-binding protein 2)
- XLG3 (extra-large GTP-binding protein 3)

Further genes annotated to more specific terms (253):
ADL6, ADSS, AIG1, ARA-2, ARA4, ARA6, ARA7, ARAC1, ARAC5, ARAC9, ARC3, ARC5, ARF1, ARF1A1C, ARF3, ARFA1B, ARFA1D, ARFA1E, ARFA1F, ARFB1A, ARFB1B, ARFB1C, ARFC1, ARFD1A, ARFD1B,
ARLA1A, ARLA1B, ARLA1C, ARLA1D, ArRABA1h, AT1G02620, AT1G03830, AT1G06720, AT1G07615, AT1G07920, AT1G07930, AT1G07940, AT1G08410, AT1G10300, AT1G18070, AT1G21160, AT1G30580, AT1G30960, AT1G33830, AT1G33870, AT1G33880, AT1G33890, AT1G33900, AT1G33910, AT1G33930,
AT1G33950, AT1G33970, AT1G45332, AT1G48900, AT1G50920, AT1G56050, AT1G67460, AT1G72660, AT1G72960, AT1G76720, AT1G76810, AT1G76820, AT1G78010, AT2G18720, AT2G27200, AT2G27700, AT2G34315, AT2G38840, AT2G41670, AT2G45030, AT3G12915, AT3G22980, AT3G49725, AT3G55590, AT3G62560,
AT4G02930, AT4G03156, AT4G08190, AT4G09930, AT4G09940, AT4G09950, AT4G10620, AT4G10650, AT4G11160, AT4G12790, AT4G13030, AT4G15810, AT4G18330, AT4G30570, AT4G30600, AT4G39520, AT5G05670, AT5G08650, AT5G09910, AT5G11480, AT5G25230, AT5G39900, AT5G39960, AT5G46025, AT5G46070,
AT5G47260, AT5G49500, AT5G57960, AT5G58370, AT5G59840, AT5G60390, AT5G65960, AT5G66470, AT5G66970, ATFP8, ATHSRP54A, AtNug2, BPG2, CPFTSY, CPSRP54, CYT1, DL1, DL1B, DL1C, DL1D, DL1E, DL3, DRG1, DRP3A, DRP3B,
DRP4A, DRP4C, DRP5A, EHD1, EHD2, EIF2 GAMMA, emb1688, EMB2001, EMB269, emb2738, EMB2785, EMB3129, FTSZ1-1, FTSZ2-1, FTSZ2-2, FUG1, FZL, GB1, GB2, GCP2, GG1, GTG1, GTG2, LIP1, LOS1,
MEE5, MIRO1, MIRO2, MIRO3, NIG, NOA1, NSN1, PDE318, PP2-A3, RA-5, RAB11c, RAB18, RAB1A, RAB1C, RAB6A, RAB7A, RAB7B, RAB8, RAB8C, RABA1b, RABA1c, RABA1d, RABA1e, RABA1f, RABA1g,
RABA1i, RABA2b, RABA2c, RABA2D, RABA3, RABA4a, RABA4B, RABA4C, RABA4D, RABA4E, RABA5a, RABA5b, RABA5d, RABA5E, RABA6a, RABA6b, RABB1a, RABB1C, RABC2A, RABC2b, RABE1b, RABE1c, RABE1e, RABG1, RABG3A,
RABG3B, RABG3c, RABG3d, RABG3E, RABH1a, RABH1c, RABH1d, RABH1e, RAC10, RAC2, RAC3, RAC6, RAN-1, RAN2, RAN3, RAN4, RHA1, RHD3, RL2, ROP1, ROP10, ROP2, ROP9, SAR1B, SAR2,
SARA1A, SCO1, SGP1, SGP2, SVR3, TOC120, TOC132, TOC159, TOC33, TOC34, Toc90, TTN5, TUA1, TUA2, TUA3, TUA4, TUA5, TUA6, TUB1, TUB2, TUB3, TUB4, TUB5, TUB6, TUB7,
TUB8, TUB9, TUBG1

GO term: guanyl nucleotide binding
Binding to a guanyl nucleotide, consisting of guanosine esterified with (ortho)phosphate.
Identifier: GO:0019001
Parent terms: is a purine nucleotide binding
Child terms with annotated genes: guanyl ribonucleotide binding (257)
